renal agenesis
Caenorhabditis elegans, Alliance of Genome Resources disease annotations

A renal disease that is characterized by the failure of one or both kidneys to develop.

Identifier: DOID:14766
Synonyms: bilateral renal agenesis; hereditary renal agenesis; Hereditary Renal Aplasia; hereditary urogenital adysplasia; HRA; RENAL ADYSPLASIA
Parent terms: is a kidney disease; is a Urogenital Abnormalities
Evidence codes: IEA electronic annotation

Associated genes (2):
- let-756 (Protein let-756): implicated via orthology, IEA based on FGF20 (Hsa)
- pat-2 (Integrin alpha pat-2): implicated via orthology, IEA based on ITGA8 (Hsa)
